Disease: acute disseminated encephalomyelitis
Species: Xenopus laevis
Database: Alliance of Genome Resources disease annotations
Description: An encephalomyelitis characterized by inflammation located in brain and located in spinal cord that damages myelin. It usually occurs after viral infection, but also following vaccination, bacterial or parasitic infection.
Identifier: DOID:639
Synonyms: acute disseminated encephalitis; acute disseminated encephalomyelitides; ADEM; postexanthem encephalomyelitis; postinfectious encephalomyelitis
Parent terms: is a encephalomyelitis; is a Demyelinating Autoimmune Diseases, CNS; is a viral infectious disease
Evidence codes: IEA electronic annotation

Associated genes (4):
- nefl.L (neurofilament light chain L homeolog): marker via orthology, IEA based on NEFL (Hsa)
- ifng.L (interferon gamma L homeolog): marker via orthology, IEA based on IFNG (Hsa)
- nefl.S (neurofilament light chain S homeolog): marker via orthology, IEA based on NEFL (Hsa)
- ifng.S (interferon gamma S homeolog): marker via orthology, IEA based on IFNG (Hsa)
